Organism: Homo sapiens
Source: miEAA, NPInter mature

microRNAs (9):
hsa-miR-141-3p, hsa-miR-186-3p, hsa-miR-3176, hsa-miR-645, hsa-miR-3156-5p, hsa-miR-193a-3p, hsa-miR-660-5p, hsa-miR-606, hsa-miR-651-5p

microRNA set: ARHGDIB
